Gene set: PMC7105465-41420 2020 250 MOESM6 ESM.xlsx-HEK 293T Dataset-Gene Symbol EPHA3
Species: Homo sapiens
Database: Enrichr library Rummagene kinases
Study: PMC7105465
Set type: gene sets mined from supplementary tables of open-access papers
Resource: https://rummagene.com/

Genes (63):
- RPS9 (ribosomal protein S9)
- COX6C (cytochrome c oxidase subunit 6C)
- CNPY2 (canopy FGF signaling regulator 2)
- GFM1 (G elongation factor mitochondrial 1)
- MDH2 (malate dehydrogenase 2)
- FKBP4 (FKBP prolyl isomerase 4)
- MRPL47 (mitochondrial ribosomal protein L47)
- HSD17B10 (hydroxysteroid 17-beta dehydrogenase 10)
- ACAD9 (acyl-CoA dehydrogenase family member 9)
- HYOU1 (hypoxia up-regulated 1)
- SPNS1 (SPNS lysolipid transporter 1, lysophospholipid)
- TXNDC12 (thioredoxin domain containing 12)
- P4HB (prolyl 4-hydroxylase subunit beta)
- ATP5MG (ATP synthase membrane subunit g)
- CYCS (cytochrome c, somatic)
- PRDX5 (peroxiredoxin 5)
- PYCR1 (pyrroline-5-carboxylate reductase 1)
- PGK1 (phosphoglycerate kinase 1)
- COX17 (cytochrome c oxidase copper chaperone COX17)
- GANAB (glucosidase II alpha subunit)
- TIMCC (TIM double twin CX3C motif chaperone)
- SSBP1 (single stranded DNA binding protein 1)
- UBA1 (ubiquitin like modifier activating enzyme 1)
- ALDH18A1 (aldehyde dehydrogenase 18 family member A1)
- NDUFS8 (NADH:ubiquinone oxidoreductase core subunit S8)
- GRSF1 (G-rich RNA sequence binding factor 1)
- ABCB6 (ATP binding cassette subfamily B member 6 (LAN blood group))
- IDH1 (isocitrate dehydrogenase (NADP(+)) 1)
- GRPEL1 (GrpE like 1, mitochondrial)
- ENO1 (enolase 1)
- ACOT13 (acyl-CoA thioesterase 13)
- DLAT (dihydrolipoamide S-acetyltransferase)
- PITRM1 (pitrilysin metallopeptidase 1)
- SLC25A3 (solute carrier family 25 member 3)
- CALR (calreticulin)
- ACLY (ATP citrate lyase)
- KRT5 (keratin 5)
- MTHFD1 (methylenetetrahydrofolate dehydrogenase, cyclohydrolase and formyltetrahydrofolate synthetase 1)
- ANXA6 (annexin A6)
- IDH3A (isocitrate dehydrogenase (NAD(+)) 3 catalytic subunit alpha)
- RAB35 (RAB35, member RAS oncogene family)
- TRMT10C (tRNA methyltransferase 10C, mitochondrial RNase P subunit)
- ACO2 (aconitase 2)
- MYL6 (myosin light chain 6)
- ATP5MGL (ATP synthase membrane subunit g like)
- CHCHD3 (coiled-coil-helix-coiled-coil-helix domain containing 3)
- AK2 (adenylate kinase 2)
- PYCR2 (pyrroline-5-carboxylate reductase 2)
- FUNDC2 (FUN14 domain containing 2)
- PKM (pyruvate kinase M1/2)
- NDUFB11 (NADH:ubiquinone oxidoreductase subunit B11)
- C1QBP (complement C1q binding protein)
- CLIC4 (CLIC family member 4)
- NDUFS6 (NADH:ubiquinone oxidoreductase subunit S6)
- MRPS2 (mitochondrial ribosomal protein S2)
- YWHAZ (tyrosine 3-monooxygenase/tryptophan 5-monooxygenase activation protein zeta)
- MRPS23 (mitochondrial ribosomal protein S23)
- YWHAQ (tyrosine 3-monooxygenase/tryptophan 5-monooxygenase activation protein theta)
- ECI1 (enoyl-CoA delta isomerase 1)
- PMPCB (peptidase, mitochondrial processing subunit beta)
- COXFA4 (cytochrome c oxidase associated subunit FA4)
- NIPSNAP2 (nipsnap homolog 2)
- YME1L1 (YME1 like 1 ATPase)
